# plasma membrane organization

Organism: Nakaseomyces glabratus CBS 138
Source: Gene Ontology annotations
Aspect: biological process
Evidence codes: IEA electronic annotation

A process that is carried out at the cellular level which results in the assembly, arrangement of constituent parts, or disassembly of the plasma membrane.

Genes annotated directly: acts upstream of or within, IEA (4):
CAGL0C03069g, CAGL0I10494g, CAGL0M11396g, LAC1

Further genes annotated to more specific terms (3):
- CAGL0J08371g
- ERG6 (sterol 24-C-methyltransferase)
- CAGL0C04631g

Identifier: GO:0007009
Synonyms: plasma membrane organisation
Parent terms: is a membrane organization; part of endomembrane system organization
Child terms with annotated genes: plasma membrane phospholipid scrambling (1); plasma membrane raft localization (1); regulation of plasma membrane sterol distribution (1)
